Organism: Mus musculus
Source: Gene Ontology annotations
Aspect: biological process
Evidence codes: ISO sequence orthology; ISS sequence or structural similarity

Genes annotated directly (1):
- Slc30a2 (solute carrier family 30 (zinc transporter), member 2): involved in, ISS; ISO

GO term: zinc ion import into zymogen granule
The directed import of zinc(2+) from the cytosol, across an organelle membrane, into a zymogen granule.
Identifier: GO:0140915
Parent terms: is a zinc ion import into secretory vesicle
